microRNA set: Endoplasmic reticulum
Species: Homo sapiens
Database: miEAA, RNALocate mature

microRNAs (2):
hsa-let-7a-5p, hsa-miR-122-5p
